postsynaptic specialization membrane
Homo sapiens, Gene Ontology annotations

The membrane component of the postsynaptic specialization. This is the region of the postsynaptic membrane in which the population of neurotransmitter receptors involved in synaptic transmission are concentrated.

Identifier: GO:0099634
Parent terms: is a synaptic membrane; part of postsynaptic membrane; part of postsynaptic specialization
Child terms with annotated genes: postsynaptic density membrane (119); extrinsic component of postsynaptic specialization membrane (3); postsynaptic specialization membrane of symmetric synapse (1)
Aspect: cellular component
Evidence codes: IBA biological aspect of ancestor; IDA direct assay; IEA electronic annotation; IMP mutant phenotype; ISS sequence or structural similarity

Genes annotated directly (6):
- NLGN1 (neuroligin 1): is active in, IBA | located in, ISS (part of hippocampal neuron)
- NLGN4X (neuroligin 4 X-linked): is active in, IDA (part of GABA-ergic synapse; part of cerebral cortex) PMID:31257103; IMP (part of GABA-ergic synapse; part of cerebral cortex) PMID:31257103; IBA
- LRRTM1 (leucine rich repeat transmembrane neuronal 1): is active in, IDA (part of GABA-ergic synapse; part of cerebral cortex) PMID:27565350; IMP (part of GABA-ergic synapse; part of cerebral cortex) PMID:27565350
- LRRTM2 (leucine rich repeat transmembrane neuronal 2): is active in, IDA (part of GABA-ergic synapse; part of cerebral cortex) PMID:27565350; IMP (part of GABA-ergic synapse; part of cerebral cortex) PMID:27565350
- GABRB2 (gamma-aminobutyric acid type A receptor subunit beta2): is active in, IEA | located in, ISS
- SLITRK3 (SLIT and NTRK like family member 3): is active in, IDA (part of GABA-ergic synapse; part of cerebral cortex) PMID:27565350; IMP (part of GABA-ergic synapse; part of cerebral cortex) PMID:27565350

Genes annotated directly: is active in, IEA (19):
KCNB1, P2RX6, GABRB1, SLC12A5, LRFN3, CDH10, CHRNA9, GABRA2, SHISA7, GABRA5, HTR5A, GABRA4, KCND3, KCND2, GABRA3, CHRNA1, RAPSN, CHRNA7, EPHA7

Genes annotated directly: is active in, IBA (7):
CHRNB2, CHRNE, CHRNG, GLRA1, GLRA3, GLRB, NLGN4Y

Genes annotated directly: is active in, IBA; IEA (6):
CHRNA10, CHRNB1, CHRNB4, CHRND, GLRA2, NLGN2

Genes annotated directly: located in, ISS (4):
GABRA1, GABRB3, GABRG2, GABRA6

Further genes annotated to more specific terms (113):
LRRC4C SLC16A7 LRRC4B SLITRK1 GRM1 SHISA6 SYNDIG1 ATP2B2 GRIK4 GRM5 IGSF21 EPHA4 DLG4 LIN7B GRID1 GRIK2 DLG1 RGS9 ADGRB3 CACNA1C ABHD17B TMEM108 CSMD2 PLPPR4 LRFN2
GRIA3 SIGMAR1 TMEM240 CLSTN3 SORCS2 IGSF9 KCNT1 LRRC4 PTPRS CNKSR2 ADRA2A SEMA4C MKLN1 CACNG7 ABHD17A DAGLA NECTIN3 RNF10 GSG1L SORCS3 GRIA2 LRRTM3 CACNG4 CACNG5 SLC30A1
ASIC1 ADCY1 LIN7A SLITRK5 GRIK3 CLSTN2 NTM GRIN2C ANP32E ACTN2 NOTCH1 GRIN1 GRID2 PTPRO ABHD17C ASIC2 CHRM1 GRIK5 SEMA4F CRHR1 GRIN2D LIN7C KCNH1 GRIN3B IQSEC1
TRAPPC4 STX1A GRIN2B DLG2 VANGL2 GPR158 ERBB4 DLG3 GRIA1 DCC KCNK2 NSG2 CACNG2 CACNG8 IQSEC2 EFNB2 GRIK1 SEMA4B NETO1 OPRD1 CACNG3 FGF22 NETO2 PRR7 CLSTN1
IQSEC3 LRFN4 PRRT1 LRFN1 LRFN5 GRIN3A SHISA9 GRIN2A ELFN2 ADAM22 GRIA4 RGS7BP PRRT2
